Disease: Abortion, Spontaneous
Species: Homo sapiens
Database: Comparative Toxicogenomics Database
Identifier: MESH:D000022

Marker or mechanism genes (110):
- COL5A2 (collagen type V alpha 2 chain): PMID 18539642
- IGF2 (insulin like growth factor 2): PMID 18539642
- IL12B (interleukin 12B): PMID 18539642
- CHIA (chitinase acidic): PMID 18539642
- ACE2 (angiotensin converting enzyme 2): PMID 18539642
- CD7 (CD7 molecule): PMID 18539642
- EMP1 (epithelial membrane protein 1): PMID 18539642
- IFI35 (interferon induced protein 35): PMID 18539642
- MMP19 (matrix metallopeptidase 19): PMID 18539642
- LGALS3 (galectin 3): PMID 18539642
- COL4A6 (collagen type IV alpha 6 chain): PMID 18539642
- CEACAM5 (CEA cell adhesion molecule 5): PMID 18539642
- COL6A1 (collagen type VI alpha 1 chain): PMID 18539642
- GLS (glutaminase): PMID 18539642
- CEACAM6 (CEA cell adhesion molecule 6): PMID 18539642
- CEACAM1 (CEA cell adhesion molecule 1): PMID 18539642
- COL13A1 (collagen type XIII alpha 1 chain): PMID 18539642
- LIF (LIF interleukin 6 family cytokine): PMID 18539642
- CD69 (CD69 molecule): PMID 18539642
- MMP11 (matrix metallopeptidase 11): PMID 18539642
- ECM2 (extracellular matrix protein 2): PMID 18539642
- SPAG5 (sperm associated antigen 5): PMID 18539642
- IGFBP6 (insulin like growth factor binding protein 6): PMID 18539642
- SST (somatostatin): PMID 18539642
- PTHLH (parathyroid hormone like hormone): PMID 18539642
- LAMA4 (laminin subunit alpha 4): PMID 18539642
- PCDHA3 (protocadherin alpha 3): PMID 18539642
- COL1A2 (collagen type I alpha 2 chain): PMID 18539642
- INHA (inhibin subunit alpha): PMID 18539642
- KLK10 (kallikrein related peptidase 10): PMID 18539642
- MMP12 (matrix metallopeptidase 12): PMID 18539642
- NCAM1 (neural cell adhesion molecule 1): PMID 18539642
- RBP4 (retinol binding protein 4): PMID 18539642
- TRAF1 (TNF receptor associated factor 1): PMID 18539642
- IL24 (interleukin 24): PMID 18539642
- PTGIS (prostaglandin I2 synthase): PMID 18539642
- IGF1 (insulin like growth factor 1): PMID 18539642
- AHR (aryl hydrocarbon receptor): PMID 26593447
- CD82 (CD82 molecule): PMID 20075392
- FLRT3 (fibronectin leucine rich transmembrane protein 3): PMID 18539642
- CD164 (CD164 molecule): PMID 18539642
- LGALS14 (galectin 14): PMID 18539642
- TNFSF13 (TNF superfamily member 13): PMID 18539642
- TIMP2 (TIMP metallopeptidase inhibitor 2): PMID 18539642
- IL1B (interleukin 1 beta): PMID 18539642
- IFNA10 (interferon alpha 10): PMID 18539642
- CD163 (CD163 molecule): PMID 18539642
- CYP24A1 (cytochrome P450 family 24 subfamily A member 1): PMID 18539642
- IL20RA (interleukin 20 receptor subunit alpha): PMID 18539642
- IGF2BP1 (insulin like growth factor 2 mRNA binding protein 1): PMID 35999615
- CSRNP3 (cysteine and serine rich nuclear protein 3): PMID 18539642
- IGFBP1 (insulin like growth factor binding protein 1): PMID 18539642
- MMP7 (matrix metallopeptidase 7): PMID 18539642
- HABP2 (hyaluronan binding protein 2): PMID 18539642
- TNR (tenascin R): PMID 18539642
- IGFBP3 (insulin like growth factor binding protein 3): PMID 18539642
- JAK2 (Janus kinase 2): PMID 17989398
- SERPINB3 (serpin family B member 3): PMID 18539642
- SERPINB4 (serpin family B member 4): PMID 18539642
- DIAPH2-AS1 (DIAPH2 antisense RNA 1): PMID 18539642
- SDF2L1 (stromal cell derived factor 2 like 1): PMID 18539642
- CD8A (CD8 subunit alpha): PMID 18539642
- ITGB4 (integrin subunit beta 4): PMID 18539642
- FGF7 (fibroblast growth factor 7): PMID 18539642
- ALPG (alkaline phosphatase, germ cell): PMID 18539642
- DHFR (dihydrofolate reductase): PMID 18539642
- AGTR1 (angiotensin II receptor type 1): PMID 18539642
- TNFSF10 (TNF superfamily member 10): PMID 18539642
- CSF3 (colony stimulating factor 3): PMID 18539642
- MUC4 (mucin 4, cell surface associated): PMID 18539642
- MMP26 (matrix metallopeptidase 26): PMID 18539642
- MGP (matrix Gla protein): PMID 18539642
- IFI44 (interferon induced protein 44): PMID 18539642
- FETUB (fetuin B): PMID 18539642
- PRLR (prolactin receptor): PMID 18539642
- TGFB1 (transforming growth factor beta 1): PMID 18539642
- CRISP3 (cysteine rich secretory protein 3): PMID 18539642
- APOE (apolipoprotein E): PMID 22266326
- HSD17B1 (hydroxysteroid 17-beta dehydrogenase 1): PMID 18539642
- PAEP (progestagen associated endometrial protein): PMID 18539642
- IL6 (interleukin 6): PMID 18539642
- MAP2 (microtubule associated protein 2): PMID 18539642
- COL9A2 (collagen type IX alpha 2 chain): PMID 18539642
- ITGB6 (integrin subunit beta 6): PMID 18539642
- IL5RA (interleukin 5 receptor subunit alpha): PMID 18539642
- CD84 (CD84 molecule): PMID 18539642
- MGAT2 (alpha-1,6-mannosyl-glycoprotein 2-beta-N-acetylglucosaminyltransferase): PMID 18539642
- TGFBR1 (transforming growth factor beta receptor 1): PMID 18539642
- ARNT (aryl hydrocarbon receptor nuclear translocator): PMID 18539642
- CD226 (CD226 molecule): PMID 18539642
- IL11 (interleukin 11): PMID 18539642
- COL1A1 (collagen type I alpha 1 chain): PMID 18539642
- CD68 (CD68 molecule): PMID 18539642
- MMP15 (matrix metallopeptidase 15): PMID 18539642
- ECM1 (extracellular matrix protein 1): PMID 18539642
- ACKR4 (atypical chemokine receptor 4): PMID 18539642
- IL16 (interleukin 16): PMID 18539642
- FST (follistatin): PMID 18539642
- PGF (placental growth factor): PMID 18539642
- TGFBI (transforming growth factor beta induced): PMID 18539642
- CXCL10 (C-X-C motif chemokine ligand 10): PMID 18539642
- CYP1A1 (cytochrome P450 family 1 subfamily A member 1): PMID 19022366, 26593447
- IFI6 (interferon alpha inducible protein 6): PMID 18539642
- FN1 (fibronectin 1): PMID 18539642
- IL9 (interleukin 9): PMID 18539642
- COL5A1 (collagen type V alpha 1 chain): PMID 18539642
- MAPRE3 (microtubule associated protein RP/EB family member 3): PMID 18539642
- COL6A3 (collagen type VI alpha 3 chain): PMID 18539642
- TIMP3 (TIMP metallopeptidase inhibitor 3): PMID 18539642
- TFRC (transferrin receptor): PMID 18539642
